Organism: Mus musculus
Source: Mouse Genome Informatics, Mammalian Phenotype annotations of single-gene genotypes

Genes whose perturbation gives this phenotype (18):
- Pkd1 (polycystin 1, transient receptor potential channel interacting): Pkd1<tm1.2Djmp>/Pkd1<+> PMID:17932118
- Gadd45a (growth arrest and DNA-damage-inducible 45 alpha): Gadd45a<tm1Ajf>/Gadd45a<tm1Ajf> PMID:11970874
- Bag6 (BCL2-associated athanogene 6): Bag6<tm1Pmc>/Bag6<tm1Pmc> PMID:16287848
- Gdnf (glial cell line derived neurotrophic factor): Gdnf<tm1Lmgd>/Gdnf<+> PMID:20943767
- Mks1 (MKS transition zone complex subunit 1): Mks1<tm1a(EUCOMM)Wtsi>/Mks1<tm1a(EUCOMM)Wtsi> PMID:23454480
- Alms1 (ALMS1, centrosome and basal body associated): Alms1<L2131X>/Alms1<L2131X> PMID:17206865
- Mocos (molybdenum cofactor sulfurase): Mocos<em2(IMPC)Ics>/Mocos<em2(IMPC)Ics> PMID:35372998
- Mta2 (metastasis-associated gene family, member 2): Mta2<tm1.1Yzha>/Mta2<tm1.1Yzha> PMID:18353770
- Fas (Fas cell surface death receptor): Fas<lpr>/Fas<lpr> PMID:309911
- Tulp3 (TUB like protein 3): Tulp3<m1Kflj>/Tulp3<m1Kflj> PMID:30799240
- Mtss1 (MTSS I-BAR domain containing 1): Mtss1<Gt(RRI034)Byg>/Mtss1<Gt(RRI034)Byg> PMID:20181743
- Nfe2l2 (nuclear factor, erythroid derived 2, like 2): Nfe2l2<tm1Mym>/Nfe2l2<tm1Mym> PMID:11576348
- Rrm2b (ribonucleotide reductase M2 B (TP53 inducible)): Rrm2b<Gt(OST85254)Lex>/Rrm2b<Gt(OST85254)Lex> PMID:15723268
- Pkd2 (polycystin 2, transient receptor potential cation channel): Pkd2<tm1Som>/Pkd2<tm2Som> PMID:20093497
- Hoxb3os (homeobox B3 and homeobox B2, opposite strand): Hoxb3os<em1Kabo>/Hoxb3os<em1Kabo> PMID:37953472
- Cldn4 (claudin 4): Cldn4<tm1.1Yham>/Cldn4<tm1.1Yham> PMID:23284964
- Bcl2 (B cell leukemia/lymphoma 2): Bcl2<tm1Sjk>/Bcl2<tm1Sjk> PMID:8402909
- Fan1 (FANCD2/FANCI-associated nuclease 1): Fan1<tm1a(KOMP)Wtsi>/Fan1<tm1a(KOMP)Wtsi> PMID:27026368

Phenotype: increased kidney cell proliferation
increase in the expansion rate of any kidney cell population by cell division
Identifier: MP:0011440
Synonyms: increased renal cell proliferation
Parent terms: is a increased cell proliferation; is a abnormal kidney cell proliferation
